# Viral_Keating06_28genes_DownRegulated

Organism: Homo sapiens
Source: GeneSigDB
Tissue: Viral
Study organism: Human
Platform: affy_U133A
Source paper: PMID 16948840, Table21

Table 2: Genes undergoing most striking down-regulation at 15  30  120 and 240 minutes post TGF-?1 exposure.

Genes (17):
SAMD4B, SPSB3, HSPA1A, CDK2, SPANXA1, GJD2, TRPC4AP, PMP22, ACOT8, DDIT3, SLC13A3, SF3B1, EIF4B, FN1, REM1, SLC5A3, AADAC
